# JRK (Jrk helix-turn-helix protein)

Organism: Homo sapiens
Source: ChEA3 tissue library, other lower GI
Content: genes co-expressed with the factor in samples of this tissue

Co-expressed genes (300):
RP11-274B21.12, STRIP1, AF011889.5, PCBP2, RP11-723O4.3, RP11-250H24.2, VPS11, RP11-106M3.2, BEND3P3, RP11-23J9.7, HNRNPA3P7, RP11-1280N14.3, CICP4, RPS9P1, PTCHD3P1, RP11-141C7.2, KDM4E, PIK3R6, ENPP7P4, FIGNL2, NBPF1, OR2A1, NUP210P3, AC090958.5, PDPR,
RP11-576N17.3, AC213203.1, RP11-690I21.3, ALX3, RP11-454P7.3, PFN1P6, ENPP7P2, IDSP1, CSPG4P11, AC073464.7, RP11-885B4.2, CHRNB2, AC010642.2, RP11-403P17.5, RBBP4P1, PFN1P4, HMGN2P28, CTC-250P20.2, RP11-119D9.4, RP11-62H7.3, RP11-100G15.12, RP11-453E17.3, AC130709.1, ZBTB32, RP11-141C7.5,
RPL23AP1, CYP4F23P, ENPP7P3, AC068279.3, RP11-402G3.5, PRSS51, XXBAC-BPG181B23.6, CICP16, E2F4, RP11-392E22.5, ST3GAL1P1, HMGN2P20, FAM27B, RP11-69H7.2, ENPP7P8, MYADML2, PCBP2P1, RP11-403I13.9, SPDYE2, TRGV4, PFN1P3, XKR7, GREP1, SPTLC1P1, NEURL4,
GPR79P, IFNWP19, MRPS6P2, AC093724.2, RP11-123K3.4, AC007228.8, PDZK1P1, PTMAP4, RP4-614O4.11, RFPL1, LILRP2, RP11-343C2.9, ENPP7P7, TRGV3, GS1-600G8.4, MOXD2P, NBPF7P, RP11-586K12.13, RP11-15B24.3, RP13-210D15.9, OR5BK1P, NKX2-2, DCP1A, VENTXP6, RPS21P4,
RBBP4P2, RP11-403I13.4, ACTN3, NUTM2A, RNY4P13, SLC6A21P, CEACAM20, RP11-481L19.3, KRT89P, RP11-84A14.6, CPLX3, XX-FW81066F1.2, FAM187B2P, RP11-433C9.3, TRBV27, RBMY2TP, TRGV1, RP11-440I14.4, RP11-481L19.2, ANTXRLP1, TRGV2, HMGN2P47, ABHD16A, SLC25A24P1, HSFY2,
PPP1R2P1, TMEM247, KIZ, API5P2, AC096579.13, RP11-478C6.2, OR52H2P, RP3-465N24.5, BP-2171C21.2, TRGV5, OR5BA1P, AC025263.3, UBE2L2, DEFB109B, SIGLEC22P, SNX18P2, RP11-55J15.2, HNRNPA1P7, SPDYE18, RP11-23J9.6, BMS1P7, AC005779.2, ACKR5, NBPF4, NBPF5P,
AKR1C8, CH17-478G19.2, RP11-505K9.4, PGBD4P3, PHB1P8, NME2P1, RP11-382B18.5, RPL23AP18, RBMY2EP, CTXN2, RP11-157L3.6, RP5-1059H15.1, RP11-403F21.4, ZBTB45P1, TRBV11-1, SULT1A3, BMS1P21, GOLGA8M, RP5-875O13.7, IL36RN, RP11-1223D19.2, PDXDC1, AC114737.3, PKD1L3, ANTXRL,
NIPA2P1, RP1-172N19.1, FDPSP7, KCNIP2, CPSF1P1, RP11-12A20.11, CTD-2547E10.6, FBP2, RP11-508N22.9, MALL, RP11-474N8.9, CSPG4P13, RP11-741G21.1, CCDC196, R3HDM2, FAM74A3, ULK4P1, OR5BT1P, RP11-15B24.5, RP11-144C15.1, AP1B1P1, LRRC77P, HCG27, NBPF6, NPM1P43,
ATXN3L, CDRT15, MYH1, OR8B1P, FAM25A, FADS2B, OR10Y1P, HCG22, SLC25A24P2, RP11-23J9.3, GLUD1P6, RP11-77K12.5, NFATC3, RP11-550I24.3, CYP4F25P, RP11-83J16.3, RP11-12A20.13, AP005242.1, RP11-119J18.1, GS1-259H13.13, STPG4, EIF4ENIF1, AC007283.4, ZNF512, RPL23AP11,
ADRB3, SNX18P26, DEFB109D, OR52V1P, RP11-214K3.25, PFN1P9, AC027682.1, AP002884.2, TSPEAR, SEC16B, C5orf67, ALPP, RP11-303G3.6, CCDC179, BMS1P2, RP5-937E21.8, CDRT15P1, AC243587.1, HMGN2P5, HNRNPA1P62, RP11-236F9.2, MT1DP, IMPA1P1, AC010547.9, CYP4F30P,
MT1CP, RP11-756A22.7, CTC-295J13.3, OR8T1P, BMS1P3, BTG1P1, PPP2R2D, UOX, H2BP2, RP11-345F18.1, PFN1P10, RP11-128B16.5, IL9R, PAGE5, MED28P7, RP11-98L12.2, CD99P1, DNMT3L, PDPK2P, CTD-2134P3.2, HMGN2P27, RPSAP41, RP11-495P10.9, HNRNPA1P33, RP11-536C10.20,
FOXD3, RP11-58C22.1, AC055876.1, RP11-551L14.8, RPL23AP51, GAPDHS, RP11-64D22.5, RP11-40F6.1, HNRNPA1P9, RP13-726E6.2, RP11-697N18.3, MGAM2, LY6L, CTC-479C5.6, HMGN2P35, ESRRAP2, ABCB1, MICE, SMIM2, RP11-1281K21.2, SVIL2P, RP11-193F5.4, TRBV11-3, OR56B4, FAM238A
